Sim1 (single-minded family bHLH transcription factor 1)
Mus musculus, TFLink, small-scale evidence

Targets (1):
- Pou3f2 (POU domain, class 3, transcription factor 2): inferred by curator [TRRUST]; PMID 9784500, 29087512
